# mesangium

Organism: Homo sapiens
Source: Harmonizome dataset GeneRIF Biological Term Annotations
Set type: biological term
Association: gene-biological term associations from literature-supported statements describing functions of genes
Measurement: association by literature curation

The thin membrane that helps support the capillary loops in a renal glomerulus. (BRENDA Tissue and Enzyme Source Ontology, BTO_0002494)

Genes (9):
- PKD2 (polycystin 2, transient receptor potential cation channel)
- TFRC (transferrin receptor)
- HPX (hemopexin)
- ITGB1 (integrin subunit beta 1)
- ITGA5 (integrin subunit alpha 5)
- CCN2 (cellular communication network factor 2)
- SMAD6 (SMAD family member 6)
- MMP11 (matrix metallopeptidase 11)
- PDGFRB (platelet derived growth factor receptor beta)
